Organism: Homo sapiens
Source: miEAA, NPInter mature

microRNAs (31):
hsa-miR-1193 hsa-miR-187-3p hsa-miR-103a-2-5p hsa-miR-1249-3p hsa-miR-135a-5p hsa-miR-127-3p hsa-miR-130b-3p hsa-miR-3074-3p hsa-miR-194-3p hsa-miR-3155a hsa-miR-133b hsa-miR-671-3p hsa-miR-377-3p hsa-miR-135b-3p hsa-miR-129-2-3p hsa-miR-197-3p hsa-miR-484 hsa-miR-760 hsa-miR-320e hsa-miR-338-3p hsa-miR-1178-3p hsa-miR-769-3p hsa-miR-18b-3p hsa-miR-363-3p hsa-miR-3119
hsa-miR-129-1-3p hsa-miR-3121-3p hsa-miR-4315 hsa-miR-373-3p hsa-miR-299-3p hsa-miR-144-3p

microRNA set: GRIN1
